Organism: Mus musculus
Source: Alliance of Genome Resources disease annotations
Evidence codes: IEA electronic annotation

Associated genes (1):
- Cfap61 (cilia and flagella associated protein 61): implicated via orthology, IEA based on CFAP61 (Hsa)

Disease: spermatogenic failure 84
A spermatogenic failure characterized by multiple morphologic abnormalities of the sperm flagella, resulting in severely reduced motility, that has material basis in homozygous or compound heterozygous mutation in the CFAP61 gene on chromosome 20p11.23.
Identifier: DOID:0070583
Synonyms: SPGF84
Parent terms: is a autosomal recessive disease; is a spermatogenic failure
